Set: PMC8807875-LSA-2021-01203 Supplemental Data 1.xlsx-All SGK Corpus articles-Primary Protein-Coding Gene Mentioned In Title Abstract SGK1
Species: Homo sapiens
Database: Enrichr library Rummagene kinases
Study: PMC8807875
Set type: gene sets mined from supplementary tables of open-access papers
Resource: https://rummagene.com/

Genes (16):
TPD52L2, MYO6, KCNH1, RPS15A, PPM1D, KLF8, USP39, ZFX, NOB1, TCTN1, MACC1, ADAM8, PPP4R1, ANXA1, GPR137, MRPL58
